microRNA set: response to oxygen levels
Species: Mus musculus
Database: miEAA, miRPathDB GO Biological process mature

microRNAs (8):
- mmu-miR-151-5p
- mmu-miR-1936
- mmu-miR-3074-2-3p
- mmu-miR-501-5p
- mmu-miR-509-5p
- mmu-miR-5110
- mmu-miR-697
- mmu-miR-713
